# thiopurine S-methyltransferase activity (GO:0008119)

Organism: Mus musculus
Source: miEAA, GO Annotations indirect mature

microRNAs (8):
mmu-miR-546, mmu-miR-3106-5p, mmu-miR-1306-5p, mmu-miR-324-3p, mmu-miR-493-3p, mmu-miR-3089-5p, mmu-miR-1195, mmu-miR-24-3p
